Kinase: TLK2 (tousled like kinase 2)
Organism: Homo sapiens
Source: KEA3, mentha library
Content: binding partners from mentha

Interacting proteins (34):
- ASF1A (anti-silencing function 1A histone chaperone)
- SCML1 (Scm polycomb group protein like 1)
- STK24 (serine/threonine kinase 24)
- CABIN1 (calcineurin binding protein 1)
- XPO7 (exportin 7)
- SPATA1 (spermatogenesis associated 1)
- FEZ2 (fasciculation and elongation protein zeta 2)
- XPO1 (exportin 1)
- PAX5 (paired box 5)
- LHX6 (LIM homeobox 6)
- AMOTL1 (angiomotin like 1)
- PAX6 (paired box 6)
- RFPL3 (ret finger protein like 3)
- RPS27A (ribosomal protein S27a)
- CEP70 (centrosomal protein 70)
- IRF7 (interferon regulatory factor 7)
- IL36A (interleukin 36 alpha)
- IRF4 (interferon regulatory factor 4)
- COBLL1 (cordon-bleu WH2 repeat protein like 1)
- RPS6KA1 (ribosomal protein S6 kinase A1)
- FEZ1 (fasciculation and elongation protein zeta 1)
- TLK2 (tousled like kinase 2)
- TLK1 (tousled like kinase 1)
- ELAVL1 (ELAV like RNA binding protein 1)
- GMCL1 (germ cell-less 1, spermatogenesis associated)
- EID3 (EP300 interacting inhibitor of differentiation 3)
- NTRK1 (neurotrophic receptor tyrosine kinase 1)
- ASF1B (anti-silencing function 1B histone chaperone)
- AURKA (aurora kinase A)
- NFATC2 (nuclear factor of activated T cells 2)
- CDADC1 (cytidine and dCMP deaminase domain containing 1)
- IFFO1 (intermediate filament family orphan 1)
- DYNLL1 (dynein light chain LC8-type 1)
- DYNLL2 (dynein light chain LC8-type 2)
